Neuroblasts
Homo sapiens, Enrichr library PanglaoDB Augmented 2021

Set type: marker genes of a cell type
Resource: https://panglaodb.se/

Genes (146):
- ACTL6B (actin like 6B)
- ADCYAP1R1 (ADCYAP receptor type I)
- ADGRB2 (adhesion G protein-coupled receptor B2)
- ADGRL3 (adhesion G protein-coupled receptor L3)
- APLP1 (amyloid beta precursor like protein 1)
- ASCL1 (achaete-scute family bHLH transcription factor 1)
- ASTN1 (astrotactin 1)
- B4GALNT4 (beta-1,4-N-acetyl-galactosaminyltransferase 4)
- BRSK1 (BR serine/threonine kinase 1)
- BRSK2 (BR serine/threonine kinase 2)
- BTBD17 (BTB domain containing 17)
- C2CD4C (C2 calcium dependent domain containing 4C)
- CACNA1B (calcium voltage-gated channel subunit alpha1 B)
- CACNG7 (calcium voltage-gated channel auxiliary subunit gamma 7)
- CAMKV (CaM kinase like vesicle associated)
- CASKIN1 (CASK interacting protein 1)
- CBLN1 (cerebellin 1 precursor)
- CCDC177 (coiled-coil domain containing 177)
- CCKAR (cholecystokinin A receptor)
- CCKBR (cholecystokinin B receptor)
- CDK5R2 (cyclin dependent kinase 5 regulatory subunit 2)
- CELF3 (CUGBP Elav-like family member 3)
- CERS1 (ceramide synthase 1)
- CLVS2 (clavesin 2)
- CNR1 (cannabinoid receptor 1)
- CNTFR (ciliary neurotrophic factor receptor)
- CRMP1 (collapsin response mediator protein 1)
- CSPG5 (chondroitin sulfate proteoglycan 5)
- CSRNP3 (cysteine and serine rich nuclear protein 3)
- CUX2 (cut like homeobox 2)
- DAB1 (DAB adaptor protein 1)
- DCX (doublecortin)
- DLL3 (delta like canonical Notch ligand 3)
- DLX2 (distal-less homeobox 2)
- DPYSL5 (dihydropyrimidinase like 5)
- DRAXIN (dorsal inhibitory axon guidance protein)
- EFNA2 (ephrin A2)
- EFNB3 (ephrin B3)
- EGFR (epidermal growth factor receptor)
- ELAVL2 (ELAV like RNA binding protein 2)
- ELAVL3 (ELAV like RNA binding protein 3)
- EOMES (eomesodermin)
- EPHA4 (EPH receptor A4)
- EPHA7 (EPH receptor A7)
- ERBB4 (erb-b2 receptor tyrosine kinase 4)
- ERC2 (ELKS/RAB6-interacting/CAST family member 2)
- EZH2 (enhancer of zeste 2 polycomb repressive complex 2 subunit)
- FAM171A2 (family with sequence similarity 171 member A2)
- FBLL1 (fibrillarin like rRNA 2'-O-methyltransferase 1)
- GAL3ST3 (galactose-3-O-sulfotransferase 3)
- GAP43 (growth associated protein 43)
- GDAP1L1 (ganglioside induced differentiation associated protein 1 like 1)
- GRID2 (glutamate ionotropic receptor delta type subunit 2)
- GRM5 (glutamate metabotropic receptor 5)
- HCN4 (hyperpolarization activated cyclic nucleotide gated potassium channel 4)
- IGDCC3 (immunoglobulin superfamily DCC subclass member 3)
- IGFBPL1 (insulin like growth factor binding protein like 1)
- INA (internexin neuronal intermediate filament protein alpha)
- ISL1 (ISL LIM homeobox 1)
- ITGA6 (integrin subunit alpha 6)
- JPH3 (junctophilin 3)
- KCNC1 (potassium voltage-gated channel subfamily C member 1)
- KCNQ2 (potassium voltage-gated channel subfamily Q member 2)
- KIF1A (kinesin family member 1A)
- KIF5A (kinesin family member 5A)
- KIF5C (kinesin family member 5C)
- KLK3 (kallikrein related peptidase 3)
- LINGO1 (leucine rich repeat and Ig domain containing 1)
- LRP8 (LDL receptor related protein 8)
- LRRC4B (leucine rich repeat containing 4B)
- MAGEL2 (MAGE family member L2)
- MAP1B (microtubule associated protein 1B)
- MAPK4 (mitogen-activated protein kinase 4)
- MAPK7 (mitogen-activated protein kinase 7)
- MARK2 (microtubule affinity regulating kinase 2)
- MPP2 (MAGUK p55 scaffold protein 2)
- MSI1 (musashi RNA binding protein 1)
- MYT1 (myelin transcription factor 1)
- NCAM1 (neural cell adhesion molecule 1)
- NCAN (neurocan)
- NEFM (neurofilament medium chain)
- NES (nestin)
- NEUROD1 (neuronal differentiation 1)
- NEUROG1 (neurogenin 1)
- NEUROG2 (neurogenin 2)
- NKAIN1 (sodium/potassium transporting ATPase interacting 1)
- NKX6-1 (NK6 homeobox 1)
- NOL4 (nucleolar protein 4)
- NTNG1 (netrin G1)
- NYAP1 (neuronal tyrosine phosphorylated phosphoinositide-3-kinase adaptor 1)
- PAK5 (p21 (RAC1) activated kinase 5)
- PBX1 (PBX homeobox 1)
- PCDH8 (protocadherin 8)
- PCDHA2 (protocadherin alpha 2)
- PHF1 (PHD finger protein 1)
- PHF21B (PHD finger protein 21B)
- PLPPR5 (phospholipid phosphatase related 5)
- POU3F2 (POU class 3 homeobox 2)
- POU6F2 (POU class 6 homeobox 2)
- PPM1E (protein phosphatase, Mg2+/Mn2+ dependent 1E)
- PROK2 (prokineticin 2)
- PROKR2 (prokineticin receptor 2)
- PROS1 (protein S)
- PRR36 (proline rich 36)
- PURG (purine rich element binding protein G)
- RCOR2 (REST corepressor 2)
- REEP2 (receptor accessory protein 2)
- RHBDL3 (rhomboid like 3)
- RIMS4 (regulating synaptic membrane exocytosis 4)
- RND2 (Rho family GTPase 2)
- SALL3 (spalt like transcription factor 3)
- SCGN (secretagogin, EF-hand calcium binding protein)
- SCRT1 (scratch family transcriptional repressor 1)
- SEMA5B (semaphorin 5B)
- SIRT1 (sirtuin 1)
- SLC35F1 (solute carrier family 35 member F1)
- SLC8A2 (solute carrier family 8 member A2)
- SNAP91 (synaptosome associated protein 91)
- SOX1 (SRY-box transcription factor 1)
- SOX2 (SRY-box transcription factor 2)
- SP8 (Sp8 transcription factor)
- SP9 (Sp9 transcription factor)
- SPSB4 (splA/ryanodine receptor domain and SOCS box containing 4)
- ST8SIA2 (ST8 alpha-N-acetyl-neuraminide alpha-2,8-sialyltransferase 2)
- STMN2 (stathmin 2)
- SULT4A1 (sulfotransferase family 4A member 1)
- SYT4 (synaptotagmin 4)
- TACC3 (transforming acidic coiled-coil containing protein 3)
- TAGLN3 (transgelin 3)
- TMEFF1 (transmembrane protein with EGF like and two follistatin like domains 1)
- TMEM151B (transmembrane protein 151B)
- TMEM179 (transmembrane protein 179)
- TMEM200C (transmembrane protein 200C)
- TMEM59L (transmembrane protein 59 like)
- TRIM32 (tripartite motif containing 32)
- TSHZ1 (teashirt zinc finger homeobox 1)
- TUBB2B (tubulin beta 2B class IIb)
- TUBB3 (tubulin beta 3 class III)
- UNC13A (unc-13 homolog A)
- UNC5D (unc-5 netrin receptor D)
- VLDLR (very low density lipoprotein receptor)
- WT1 (WT1 transcription factor)
- ZBED4 (zinc finger BED-type containing 4)
- ZCCHC12 (zinc finger CCHC-type containing 12)
- ZDHHC22 (zDHHC palmitoyltransferase 22)
- ZIC3 (Zic family zinc finger 3)
